Organism: Danio rerio
Source: FishEnrichr library GO Biological Process GeneRIF Predicted zscore
Set type: genes predicted for the term from their co-expression with genes already linked to it

Genes (113):
ackr3b, adgra2, adgrg6, ajuba, and2, ascl1a, ascl1b, barx1, boc, canx, cdh2, cdk1, cdkn1ca, cdon, col2a1b, crabp2a, cyp26b1, dbx1b, dcaf7, dla, dlx1a, dlx2a, dlx3b, dlx4b, dlx5a,
dlx6a, dmrta2, ebf2, ednraa, epha4a, ephb4b, ewsr1a, fgf10a, fgf3, fgfr2, foxc1a, foxc1b, fzd2, fzd7a, gal, gbx2, gli2a, gli2b, grem2b, gsc, hand2, hapln1a, her12, her2, hes1,
hey1, hgfa, hmcn2, hmx1, hoxd4a, id1, igf2bp1, isl2a, itga8, jam3b, klf6a, kremen1, lmx1ba, mdka, meis1b, meis3, myo1b, naca, nanos1, neurog1, nog1, notch3, nr2f1a, nr2f1b, nr2f2,
otpb, pax9, pcdh18b, pdgfra, pitx3, plod1a, prdm1a, prdx1, ptmab, rax, rpl22, rpl36, rps19, s1pr1, selenoh, selenon, serpinh1b, sfrp5, shox, six3b, smad1, smo, sox11a, sox5, sox9a,
sp9, srgap2, tbx2a, tbx2b, tfap2a, tmsb4x, tox, twist3, ube2ib, vap, wls, wnt5b, yap1

Gene set: GABAergic neuron differentiation (GO:0097154)
